stress fiber assembly
Homo sapiens, Harmonizome dataset GO Biological Process Annotations 2025

The aggregation, arrangement and bonding together of a set of components to form a stress fiber. A stress fiber is a contractile actin filament bundle that consists of short actin filaments with alternating polarity. (Gene Ontology, GO_0043149)

Link: http://amigo.geneontology.org/amigo/term/GO:0043149
Set type: biological process
Association: gene-biological process associations from curated gene annotations
Measurement: association by literature curation

Genes (18):
- ARRB1 (arrestin beta 1)
- CUL3 (cullin 3)
- DNM2 (dynamin 2)
- FAM171A1 (family with sequence similarity 171 member A1)
- FHDC1 (FH2 domain containing 1)
- ITGB1 (integrin subunit beta 1)
- ITGB5 (integrin subunit beta 5)
- KCTD13 (potassium channel tetramerization domain containing 13)
- LUZP1 (leucine zipper protein 1)
- MYL9 (myosin light chain 9)
- PDCD10 (programmed cell death 10)
- PDLIM1 (PDZ and LIM domain 1)
- PHACTR1 (phosphatase and actin regulator 1)
- RHOA (ras homolog family member A)
- SORBS1 (sorbin and SH3 domain containing 1)
- SRC (SRC proto-oncogene, non-receptor tyrosine kinase)
- TNFAIP1 (TNF alpha induced protein 1)
- ZYX (zyxin)
